Barber-Say syndrome
Xenopus laevis, Alliance of Genome Resources disease annotations

A syndrome characterized by d by the association of excessive hair growth (hypertrichosis), papery thin and fragile (atrophic) skin, outward turned eyelids (ectropion) and a large mouth (macrostomia). It is that has material basis in heterozygous mutation in the TWIST2 gene on chromosome 2q37.

Identifier: DOID:0060549
Synonyms: BBRSAY; BSS; hypertrichosis, atrophic skin, ectropion, and macrostomia
Parent terms: is a syndrome; is a hypertrichosis; is a eyelid disease; is a Skin Abnormalities; is a Hypertelorism; is a Hirsutism; is a Macrostomia
Evidence codes: IEA electronic annotation

Associated genes (2):
- twist2.L (twist family bHLH transcription factor 2 L homeolog): implicated via orthology, IEA based on TWIST2 (Hsa)
- twist2.S (twist family bHLH transcription factor 2 S homeolog): implicated via orthology, IEA based on TWIST2 (Hsa)
